Transcription factor: Tcf3 (transcription factor 3)
Organism: Mus musculus
Source: UniBind robust binding sites (part 2 of 8)
Method: ChIP-seq peaks with a well-placed motif match, within 1000 bases of a transcription start site; from most of the collection's experiments

Genes with a site, most supported first, continued:
Tert, Slc12a7, Polr3g, Mblac2, Ssbp2, Homer1, ENSMUSG00000113631, Gm41043, Tcstv4, Thrb, Prxl2a, Ero1a, Samd4, Atg14, Rnf31, Psme2, Rcbtb1, Slc39a14, Reep4, Rcbtb2, Rgcc, Elf1, Diaph3, Abcc4, Laptm4b,
Fbxo43, Tmem65, ENSMUSG00000116289, Ccdc166, Triobp, Sack1f, Srebf2, Wnt7b, Chkb, ENSMUSG00000079242, Gm44502, Zfp385a, Mrtfb, Bfar, Pphln1-ps1, Cebpd, Top3b, Mapk1, Dgcr2, Gm20518, ENSMUSG00000060811, Iglj3, Iglj3p, Eif4g1, Gm49731,
Pak2, Hspbap1, Golgb1, Gm49599, Tmem39a, Cblb, Tbc1d23, Cggbp1, D16Ertd472e, Itsn1, Hlcs, Ezr, Gm50433, Zfp52, 9330136K24Rik, Bicdl2, Amdhd2, Clcn7, Pde9a, Gm19412, Ddx39b, Dhx16, 2310061I04Rik, Gnl1, Prr3,
Trim26, Cul7, Treml2, Ranbp3, Nrtn, Pigf, Cript, Epcam, Gm7400, ENSMUSG00000063087, Rab18, Cables1, ENSMUSG00000097440, Galnt1, Gypc, Diaph1, Dtwd2, Gm16283, Cep120, Gm50119, Afg3l2, Elac1, Me2, Mapk4, Gm9925,
Cxxc1, Gm20544, Mrpl21, Ighmbp2, Tmem134, B4gat1, Gm50388, ENSMUSG00000098986, Capn1, Otub1, Gm50343, Fads2, Fam111a, Psat1, Carnmt1, Pcgf5, Chuk, Pitx3, Nt5c2, Shoc2, Bbip1, Gfra1, Eif3a, Prdx3, Celf2,
Zmynd19, Ndor1, Tmem203, Grin1, Med22, Rpl7a, Tsc1, Med27, Rapgef1, Cstad, Gpr107, D330023K18Rik, Stxbp1, Angptl2, Pkp4, ENSMUSG00000086881, Itga6, Ambra1, Slc35c1, Ino80, Capn3, Pdia3, Catsper2, Mfap1b, Golm2,
Gm14019, Gm14009, Spef1, Cdc25b, Ap5s1, Pcna, ENSMUSG00000087377, Sox12, Raly, Ergic3, 6430550D23Rik, Mybl2, Oser1, ENSMUSG00000099632, Ywhab, Tomm34, Gm14302, Gm20458, Pcif1, B4galt5, Npepl1, Taf4, 4921531C22Rik, Slco4a1, Pag1,
Gm43671, Tbl1xr1, Mfsd8, Abhd18, Gm2011, Trim59, Tlr2, Fbxw7, Sh2d2a, Mettl25b, Isg20l2, Smg5, Zbtb7b, Il6ra, Gm42809, Pogz, Rfx5, Pi4kb, Psmd4, Vps45, Bola1, H2bc21, Ptpn22, Prmt6, Gclm,
Gm43006, Slc39a8, Ppp3ca, Trmt10a, Mttp, Gbp3, Bcl10, Tesk1, Sit1, Zbtb5, Xpa, Galnt12, Ecpas, E130308A19Rik, Tnfsf8, C630043F03Rik, Bend5, Atpaf1, Faah, Atp6v0b, Gm12862, Hivep3, Pabpc4, Zc3h12a, Yars1,
S100pbp, Fam76a, Man1c1, Grhl3, Cnr2, Alpl, Rcc2, Pex14, Pik3cd, Nol9, Tas1r1, Dbf4, Slc25a40, Napepld, Dnajb6, ENSMUSG00000053121, Slc5a6, Atraid, Tmem129, Tacc3, Letm1, D5Ertd579e, ENSMUSG00000105459, Klf3, Gm42646,
Chic2, Srd5a3, Klhl8, Btbd8, Pgam5, Ep400, Gm15559, Crybb1, Selplg, Gm10390, Sh2b3, Bcl7a, ENSMUSG00000087336, Abcb9, Bri3bp, Aacs, Baz1b, Cux1, Ift22, ENSMUSG00000090873, Nyap1, Lfng, Gm43703, Foxk1, Lmtk2,
Gm15708, Hmgb1, Uspl1, Mm2pr, Pon2, 2210408F21Rik, Akr1b10, Luc7l2, Gm49041, Mkrn1, Gm10244, Gimap9, Znrf2, Herc6, Igkv15-103, Igkv10-96, Igkv10-95, ENSMUSG00000079511, Ccdc142, Timcc, Kbtbd12, Iqsec1, Rbsn, Kbtbd8, ENSMUSG00000085413,
Il5ra, Edem1, Setd5, Gt(ROSA)26Sor, Rhno1, Clec2d, Kras, Gm15706, Stk38l, Leng9, Gm15873, Zfp524, Gm44973, Zfp28, ENSMUSG00000108807, Cd79a, Snrpa, Actmap, ENSMUSG00000084974, Numbl, Map3k10, 1700020L13Rik, Wdr62, Haus5, Gm21982,
Shank1, Emc10, Garin5a, Nr1h2, Ptov1, Gm15545, Prmt1, Mir150, ENSMUSG00000110279, Gm32031, Tmem86a, Gm45474, Nav2, Fes, Pde8a, Ctsc, ENSMUSG00000055446, Gm45185, Rhog, Tmem9b, 4930431P19Rik, Rnf141, Gm45355, Lyrm1, Dcun1d3,
Dctn5, Palb2, Il21r, Zfp696, Ate1, Acadsb, Ikzf5, Chst15, Bnip3, Pgghg, Chid1, ENSMUSG00000089731, Krtap5-4, Gm32540, Thap1, Cfap97, Wwc2, Yjefn3, Ndufa13, Upf1, Lsm6, Inpp4b, Mast1, Lonp2, Tent4b,
Nod2, Mt2, Gm45774, Herpud1, Gm15890, Atp6v0d1, ENSMUSG00000104168, Ctcf, Smpd3, Klhl36, Fbxo31, Map1lc3b, Dync2h1, Dcun1d5, S1pr2, Keap1, Yipf2, Timm29, Smarca4, Rab3d, St14, Dcps, Gm25630, Mcam, ENSMUSG00000097617,
Slc37a4, Bcl9l, Cxcr5, Dlat, Pou2af1, Kif23, Cln6, Gm10642, Rsl24d1, Atosa, Gnb5, Gm20648, Mei4, ENSMUSG00000102882, Ttk, Ube3d, Rwdd2a, Pgm3, Tmed3, Ppp2r3a, Rab6b, Manf, ENSMUSG00000090207, Gm20661, Ccdc12,
Gm42470, Stt3b, Limd1, Ccr9, Med14, Gm14634, 5730405O15Rik, Jade3, Dock11, Stk26, Srpk3, Arhgap4, Tbl1x, Diaph2, Slc25a53, Rbbp7, Stau2, Bag2, Ptpn18, ENSMUSG00000102231, Mgat4a, Ormdl1, Pms1, Gm28778, Coq10b,
ENSMUSG00000103030, Cflar, Mpp4, Abi2, Plekhm3, Idh1, Lancl1, Abcb6, ENSMUSG00000104497, Cab39, Ilkap, Asb1, Capn10, Pask, Ppp1r7, Phlpp1, Bcl2, Insig2, Gm37174, Nckap5, Lgr6, Ptpn7, Gm26781, Cdc73, Glul,
Teddm2, Mir8114, Gm9530, Tor1aip2, ENSMUSG00000049881, Rasal2, Cop1, Rcsd1, Usf1, Fmn2, Lin9, Lbr, Ulbp1, Tab2, Adat2, Pex3, Txlnb, Arhgap18, ENSMUSG00000046463, Rev3l, Traf3ip2os1, Gm31992, Sesn1, Afg1l, P4ha1,
Dnajb12, Tysnd1, Ddx21, Gm47257, Rufy2, Prmt2, Slc19a1, Sumo3, Gm49325, Icosl, ENSMUSG00000055704, Bsg, Ptbp1, Gm47170, Ndufa12, Rab3ip, ENSMUSG00000112627, Cpm, Gm48435, Xpot, Slc16a7, Arhgap9, Rnf215, Tbc1d10a, Rhbdd3,
Gm11978, Rab1a, Usp34, Rps27a, Clhc1, Gm8098, Snrnp25, Pank3, Zfp62, Tbc1d9b, Ube2b, Gm12204, Cdkl3, Tcf7, Ccdc69, Flcn, ENSMUSG00000087249, Mief2, Mir5100, Ulk2, Pik3r6, Rnf227, Eif4a1, Bacc1, C1qbp,
Atp2a3, Pafah1b1, Mettl16, Rpa1, Smyd4, Liat1, Phf12, Slc46a1, Rad51d, Znhit3, Srsf1, Gm11508, Cacna1g, Ppp1r9b, Zfp652, Zfp652os, Phospho1, Cbx1, Cwc25, Ormdl3, Rapgefl1, Krtap4-25, Krtap9-5, Lsm12, ENSMUSG00000106014,
Tlk2, ENSMUSG00000099681, Sstr2, Slc16a5, Rnf157, Prpsap1, Timp2, Rnf213, Chmp6, Adam17, Gm49586, Psma6, Gpr135, Plekhh1, Psen1, Papln, Mideas, Rnf113a2, Nek9, Sel1l, Kcnk10, Ppp4r4, Wdr20, Zbtb42, Tbce,
H3c6, ENSMUSG00000100022, Ranbp9, Card19, Nsd1, Mxd3, Gm47602, Habp4, Med10, Cep72, Cert1, Marveld2, Cdk7, Zswim6, A430090L17Rik, Nr1d2, Capn7, Arhgap22, Glud1, Shld2, Gnpnat1, Ttc5, Mettl3, Mrpl52, Cdh24,
Gm23596, Carmil3, Fgf9, Kpna3, ENSMUSG00000102151, Gm37820, Ppp3cc, Cog3, Wbp4, Mir5130, Kctd12, Selenop, Oxct1, ENSMUSG00000087221, Retreg1, Gm41300, Rrm2b, ENSMUSG00000115249, Lrp12, Dscc1, ENSMUSG00000097493, Phf20l1, Ndrg1, Dennd3, Grina,
Zftraf1, Kifc2, Lrrc14, Recql4, Zfp251, Pla2g6, Maff, Gtpbp1, Gm16575, Grap2, Tnrc6b, Gm49512, Trmu, Gm49548, Ano6, Scaf11, Arf3, Lima1, Slc11a2, Pou6f1, Gm49492, Gm49499, Slc61a1, Map3k12, Atf7,
ENSMUSG00000052414, Calcoco1, Copz1, Ubald1, Anks3, Dnaaf8, Glyr1, Ubn1, Rmi2, Yeats2, Camk2n2, Xxylt1, Bdh1, Gm15743, Dlg1, Wdr53, Fbxo45, Sec22a, Slc49a4, Gsk3b, Usf3, Plcxd2, Nfkbiz, Filip1l, Crybg3,
Nrip1, 4930478L05Rik, Usp16, Urb1, Erg, Prdm15, Rsph3b, Gm49719, Lnpep, Zfp983, ENSMUSG00000117070, Zfp213, Tbc1d24, Tsc2, Nthl1, Zfp598, Pgap6, Lemd2, Rps10, ENSMUSG00000087387, Gm49804, Pacsin1, Srpk1, Mapk14, Zfand3,
Gm50019, Pknox1, ENSMUSG00000093323, Sik1, Rgl2, AA388235, Mir219a-1, Gm26940, Mir219c, Ltb, Nrm, Tnfrsf21, Foxp4, Sema6b, Mydgf, Rpl36, Birc6, Mcfd2, Zeb1, ENSMUSG00000103138, Kif5b, ENSMUSG00000117519, Riok3, Pkd2l2, Egr1,
Paip2, Gm50163, Tmco6, Rps14, Ppargc1b, Txnl1, Nedd4l, Psmg2, Cep76, Ark2n, ENSMUSG00000056682, Haus1, Lrp5, Pitpnm1, Ankrd13d, Pacs1, Ccdc85b, Rnaseh2c, Map4k2, Stip1, Zfta, Rtn3, Slc3a2, B3gat3, Gm50345,
Lrrc10b, Sdhaf2, Cpsf7, Slc15a3, Mrpl16, Osbp, Gnaq, 1110059E24Rik, Abhd17b, Apba1, Fxn, Jak2, Insl6, Kif20b, Btaf1, Cpeb3, Marchf5, Fra10ac1, Hps1, Gm16244, Cutc, Cox15, Lzts2, Calhm2, Eno4,
Csf2ra, Suv39h2, Fam107b, Optn, 4921504E06Rik, Acbd5, Nrarp, Tor4a, Ajm1, Pmpca, Entr1, Agpat2, Snora17, Setx, Cercam, Zdhhc12, Pomt1, ENSMUSG00000086216, ENSMUSG00000108210, Marchf7, Rbms1, Cobll1, Hat1, Gm13708, Dnajc10,
Zdhhc5, Mtch2, ENSMUSG00000086980, Trp53i11, Tspan18, Cdin1, Gm13977, Inafm2, Tmem62, ENSMUSG00000105465, Shf, ENSMUSG00000081219, Secisbp2l, Mtln, Vps16, Pced1a, Chgb, Bcl2l1, Dlgap4, 4930405A21Rik, Tti1, Rprd1b, Zhx3, Dbndd2, Ube2c,
ENSMUSG00000086453, Ncoa3, Gm11464, Atp9a, Gm17180, Gmeb2, Zfand1, Mtfr1, Actrt3, Dnajc19, Atp11b, Bltp1, ENSMUSG00000103843, Noct, Setd7, Gm20402, Cog6, Tsc22d2, Miso1, Hdgf, Ube2q1, Snapin, Gm42743, H2bc18, Tent5c,
ENSMUSG00000053957, Cd2, Inka2, ENSMUSG00000050179, Sars1, Clcc1, ENSMUSG00000105509, ENSMUSG00000106125, Tifa, Gm43402, Dapp1, Syde2, Ankrd13c, Chd7, Nkain3, Smu1, B4galt1, Cd72, 1700055D18Rik, Hemgn, Coro2a, Alg2, Sec61b, Rad23b, Txn1,
Alad, Dmac1, Klhl9, Gm26566, Cdkn2b, Czib, Txndc12, Spata6, Ipp, Ccdc17, C530005A16Rik, Svbp, Ppcs, Zmynd12, Scmh1, Bmp8a, Ndufs5, Mycbp, Khdrbs1, Wasf2, Pdik1l, Asap3, Luzp1, Arhgef10l, Epha2,
Dhrs3, Mad2l2, Srm, Slc25a33, Phf13, Acot7, Tprg1l, Ski, Dvl1, Acap3, Pusl1, Noc2l, Pex1, Rbm48, Krit1, Ankib1, Rundc3b, Fam185a, Ccdc146, Cdk5, Agap3, Rheb, Tyms, Khk, Ppm1g,
Fam53a, Add1, Mir7036b, Tapt1, Gm42984, Pi4k2b, Ube2k, Uchl1, Uchl1os, Slc30a9, Aasdh, Ythdc1, Rufy3, Grsf1, Ccng2, Prdm8, ENSMUSG00000045238, Sec31a, Dipk1a, Dr1, Pitpnb, ENSMUSG00000099219, Gm27680, Sart3, Iscu,
Mlec, Dynll1, ENSMUSG00000086368, Srsf9, ENSMUSG00000107353, Hectd4, Tmem116, Mapkapk5, Adam1a, Gm42878, AI480526, Gm42838, Nipsnap2, Gtf2ird2, Cldn4, Fzd9, ENSMUSG00000086873, Adap1, Wipi2, Actb, Ptcd1, Cpsf4, Ubl3, B3glct, Mios,
Capza2, Tspan33, Ube2h, 1700095J07Rik, Parp12, 4930599N23Rik, Pdia4, Zfp956, Ggct, Kbtbd2, ENSMUSG00000108080, Gadd45a, E230016M11Rik, Igkv11-114, Igkv2-109, Igkv15-101, Gm43586, Rtkn, Dctn1, Tex261, Paip2b, Alms1, Mxd1, Arhgap25, Isy1,
Gm45217, Uba3, Arl6ip5, Arl8b, Emc3, Fancd2, Wnk1, Gm16556, Gm5112, Spsb2, Gpr162, Cd9, ENSMUSG00000101162, Foxm1, Aebp2, Irag2, Med21, Tmtc1, Prkcg, Fiz1, Arhgap35, ENSMUSG00000086533, Clasrp, Zfp574, Bckdha,
Exosc5, Plekhg2, Lsr, Fam187b, Lsm14a, ENSMUSG00000108732, Zfp175, Atf5, Nup62, Gm45713, Flt3l, Mef2a, Polg, ENSMUSG00000108599, Ap3s2, ENSMUSG00000097699, Zfp592, Gm44899, Pak1, Arap1, Gm45548, Mical2, Btbd10, ENSMUSG00000053081, Usp31,
Eif3c, Gm25579, Aldoa, Taok2, Plekha1, ENSMUSG00000086108, ENSMUSG00000109137, Fam53b, Rnh1, Dusp8, Ctsd, Mrpl23, Mcoln1, Atp7b, Alg11, Golga7, Gm45412, Adam9, Tm2d2, Lsm1, Bag4, Gm38414, Aga, Sap30, Galnt7,
ENSMUSG00000110289, Nr2c2ap, Slc25a42, Colgalt1, Il15, Adgre5, Prkaca, Misp3, Mir1199, ENSMUSG00000074215, ENSMUSG00000074178, Siah1a, Gm6658, Terb1, Cbfb, B3gnt9, Zdhhc1, Thap11, Tmem170, Cmip, 1700016A09Rik, Cox4i1, Emc8, Gm27021, Irf8,
ENSMUSG00000097812, ENSMUSG00000089745, Gm16237, Tarbp1, Gm45746, Cep57, Izumo1r, Prdm10, 4930517E14Rik, Ets1, Gm47204, Jaml, Sik2, Ube2q2, Nrg4, Tmem266, Sin3a, Sema7a, Pml, 2300009A05Rik, Gm16759, Dennd4a, Dpp8, Spg21, Snx1,
Usp3, Lactb, Elovl5, Mto1, Gm17324, U2surp, Gm28424, Msl2, ENSMUSG00000085168, Poc1a, Gm9917, Usp19, Qrich1, Nme6, ENSMUSG00000070282, Map4, Setd2, Ccrl2, Sec22c, Higd1a, ENSMUSG00000111079, Exosc7, Zdhhc3, Ppp2r3d, Upf3b,
Gdi1, Ap1s2, Atp6v1h, Ube2w, Zfp451, Lman2l, Cnnm3, Lipt1, Mrps9, Nck2, Uxs1, Nabp1, Stat1, 1700066M21Rik, 4930558J18Rik, Tmem237, ENSMUSG00000097573, Bmpr2, Raph1, Ino80dos, Ino80d, ENSMUSG00000086836, Kansl1l, Atic, Acsl3,
Utp14b, Ap1s3, Wdfy1, Trip12, Septin2, Sept2, Gm20753, Gm29597, Slc41a1, Elk4, Pik3c2b, Lax1, Btg2, ENSMUSG00000103594, Camsap2, Ddx59, 9230116N13Rik, Ivns1abp, ENSMUSG00000100954, Gm46246, Tor1aip1, Soat1, Abl2, Fam20b, Ralgps2,
Pigc, Gm38304, Dnm3, Atp1b1, Uck2, ENSMUSG00000102909, Fcgr2b, Usp21, Zbtb18, Sccpdh, Srp9, Fbxo28, Trp53bp2, ENSMUSG00000073482, Mia3, D730003I15Rik, Gm15867, Cr2, Akap12, Bclaf1, ENSMUSG00000069713, Ahi1, Tbpl1, Cep57l1, 4933404K13Rik,
Prep, Nus1, Ranbp2, Egr2, Gnaz, Bcr, Pofut2, Gm10941, Itgb2, ENSMUSG00000112864, Prss57, Tmem259, Arhgap45, Gamt, Tcf3, Timm13, Thop1, Matk, Chst11, ENSMUSG00000054027, Ikbip, Apaf1, Tmpo, Btg1, ENSMUSG00000111968,
Phlda1, Kcnmb4, Kcnmb4os2, Lemd3, Atp23, Tsfm, R3hdm2, ENSMUSG00000087163, Ptges3, Atp5f1b, Snord59a, ENSMUSG00000111947, Cnpy2, Cs, Smtn, Slc35e4, Znrf3, Urgcp, Lgalsl, B3gnt2, Cct4, Gm12066, Rtn4, Ubtd2, Thg1l,
Hnrnph1, Sar1b, Skp1, Anxa6, Trim17, H2ac25, H2bc26, ENSMUSG00000106175, Natd1, Adora2b, Zswim7, Ttc19, Usp43, Ndel1, Pfas, Atp1b2, Bcl6b, Med11, Mink1, Derl2, Mis12, Mnt, Timm22, Dhrs13, Dhrs13os,
Sarm1, Poldip2, Vma12, Lyrm9, Crlf3, Taf15, ENSMUSG00000088091, Ppm1e, ENSMUSG00000099291, ENSMUSG00000104856, ENSMUSG00000018378, Dgke, Mbtd1, Ankrd40, Ube2z, Cdk5rap3, D030028A08Rik, Sp2, Eif1, Naglu, Atxn7l3, Slc25a39, Smurf2, ENSMUSG00000099125, Rgs9,
ENSMUSG00000085651, Trim65, Rhbdf2, Cbx2, Eif4a3, Dnmt3aos, Itsn2, Gm3625, Pum2, Slc66a3, Pik3cg, F730043M19Rik, Hdac9, Tspan13, Etv1, ENSMUSG00000114166, Scfd1, Ppp2r3c, Prorp, Brms1l, Mia2, 5830428M24Rik, Cdkl1, Sav1, Zfyve26,
Smoc1, Acot2, Pnma1, Gpatch2l, Vash1, ENSMUSG00000086689, Efcab11, Tdp1, Golga5, Dicer1, Zfp839, Inf2, Pld4, Asb13, Pfkp, Wdr37, Gm48374, Ryr2, Lgals8, Ero1b, Zkscan8, H4c12, H2ac15, H2bc15, ENSMUSG00000105580,
H4c6, H2bc4, H2ac6, H1f2, H3c3, ENSMUSG00000106595, Gm47730, ENSMUSG00000114585, Rbm24, Gm37238, Fam120a, Fgd3, Ippk, Nfil3, Uimc1, Tmed9, Smad5, ENSMUSG00000098614, Gkap1, Naa35, Cdk20, ENSMUSG00000113696, Zfp729b, Tent4a, Srd5a1,
Nsun2, Gpr150, Arrdc3, ENSMUSG00000114554, Lysmd3, Rps23, Serinc5, Zbed3, Gfm2, Nsa2, Enc1, Slc30a5, Nln, Sgtb, Kif2a, 3830408C21Rik, Pde4d, Mier3, Ankrd55, Gm20769, Abhd6, Pdhb, Kctd6, Pofut4, Vcl,
A430057M04Rik, Gm26660, Zcchc24, Dennd6a, Dcp1a, Tmem260, Parp2, Rpph1, Rnase6, Supt16, ENSMUSG00000097533, Gm17606, Tm9sf1, Gm49747, Dhrs1, Nop9, Micu2, ENSMUSG00000097303, Ints6, Nuggc, Ptk2b, Chmp7, Polr3d, Mir320, Tsc22d1,
Dgkh, ENSMUSG00000114980, Spry2, Zfr, Marchf6, Rnf19a, Ankrd46, Eny2, Nudcd1, Ebag9, 9130401M01Rik, ENSMUSG00000098308, Asap1, ENSMUSG00000091412, St3gal1, Ptk2, Gm49066, Hgh1, Vps28, Gm22107, ENSMUSG00000084864, Pdxp, Adsl, Gm49476, Tob2,
Smim45, Gm20324, Rtl6, Siral2, Gramd4, 4833422M21Rik, Senp1, ENSMUSG00000097150, Ccnt1, ENSMUSG00000091050, Ddn, Prkag1, ENSMUSG00000116223, Gm49458, Gm25999, Fmnl3, Gm49494, Smagp, Bin2, AU021063, Nr4a1, Ciita, Txndc11, Dgcr6, Dgcr8,
Iglv3, Gm16618, Rfc4, ENSMUSG00000116733, Iqcg, Rpl35a, ENSMUSG00000086324, Abhd10, Bbx, Zfp654, Mir155hg, Ifnar2, Morc3, ENSMUSG00000116927, Hmgn1, Zbtb21, Snx9, Zfp229, Flywch1, Gm16275, Pdpk1, Nme3, Cramp1, Ift140, Unkl,
Jmjd8, Mettl26, Arhgdig, Ggnbp1, Smim29, ENSMUSG00000116884, Nudt3, Gm49741, Tcp11, Gm50238, Pim1, U2af1, Wiz, Adamts10, Daxx, BC051226, ENSMUSG00000092512, Hsd17b8, Prrt1, Lsm2, ENSMUSG00000073415, Gm22589, Ier3, Gm16279, Abcf1,
Aars2, Slc35b2, Lrrc73, Mea1, Klhdc3, ENSMUSG00000103753, Rab5a, Sgo1, Uhrf1, Ptprs, Vav1, Vapa, Ndufv2, Strn, Mta3, Ccny, Ttc39c, Gm50063, Ctnna1, Hsd17b4, C330018D20Rik, Tcof1, Arhgef37, Nars1, ENSMUSG00000114210,
Oacyl, Mppe1, Impa2, Seh1l, Gm26910, Ldlrad4, F830208F22Rik, 4931439C15Rik, Cdk2ap2, Rbm14, Gm21992, AI837181, Mrpl49, Fau, Cdca5, Zfpl1, Mir5046, Gm53015, Vps37c, Cd5, Ms4a1, Tle4, Klf9, Tjp2, Pabir1,
Pip5k1b, ENSMUSG00000117979, Dock8, A930007I19Rik, Gm29946, Fgfbp3, Sorbs1, Frat2, Got1, Fbxw4, Nfkb2, Arl3, Sfxn2, Cnnm2, Taf5, Neurl1a, Stn1, Xpnpep1, Mxi1, Rbm20, Pdcd4, B230217O12Rik, Nmt2, Acbd7, Usp6nl,
ENSMUSG00000118578, Gm37851, C1ql3, Rsu1, Gm13270, Stam, Stamos, Mllt10, Cacna1b, Camsap1, Gm25541, Gm13421, Ddx31, Gtf3c4, Set, Zer1, Nup188, Dolk, Phf19, Rpl35, Zeb2, Gm13565, Phospho2, Hnrnpa3, Gm24574,
Agps, Ube2e3, Zc3h15, Slc43a1, Madd, Cry2, Iftap, Cstf3, Rcn1, Lpcat4, ENSMUSG00000099470, Bub1b, Mapkbp1, Stard9, Serf2, Frmd5, Spata5l1, Sema6d, Blvra, Ncaph, Gm52974, Zfp661, Mrps5, Zc3h6, Gm10762,
Chchd5, Mrps26, 4930473A02Rik, Lzts3, Pank2, 5330413P13Rik, Shld1, Nsfl1c, Id1, Tgif2, 5730471H19Rik, 5430405H02Rik, Actr5, Rbpjl, Ctsa, Neurl2, Ncoa5, Kcnb1, 1110018N20Rik, Slc9a8, Mocs3, Dpm1, ENSMUSG00000093752, Zfp64, Rab22a,
Ppp4r1l-ps, Psma7, Ss18l1, Osbpl2, Cables2, Ythdf1, Pex2, E2f5, Ca2, ENSMUSG00000048106, Mynn, Pgrmc2, ENSMUSG00000104166, Serp1, Eif2a, Gm25846, Mnd1, ENSMUSG00000074513, ENSMUSG00000096792, 4632404H12Rik, Gatad2b, Tdrkh, ENSMUSG00000097515, Gm42463, Vps72,
Rprd2, Ciart, Otud7b, Lix1l, Notch2, Hmgcs2, Atp1a1, Csde1, Nras, Lrig2, ENSMUSG00000105659, ENSMUSG00000078604, Ampd2, Tmem167b, Rnpc3, Rtca, Dbt, Cnn3, Pde5a, Sec24d, Lef1, Cisd2, Nfkb1, Lamtor3, Gm43689,
Gtf2b, Miga1, Zranb2, ENSMUSG00000105834, Pdp1, 1700123M08Rik, Nbn, Ripk2, Parail, Ufl1, ENSMUSG00000083872, Mdn1, Rngtt, Gm11934, Sigmar1, Dcaf10, Shb, Trmo, Anp32b, Epb41l4b, Slc31a1, Fkbp15, Ttc39b, Alg6, Bsnd,
Ssbp3, ENSMUSG00000028700, Zswim5, Btbd19, Plk3, Ybx1, Foxo6, Ctps1, Ago3, Sync, Sesn2, Ahdc1, Map3k6, Arid1a, Aunip, Otud3, Mrto4, Emc1, Gm13031, ENSMUSG00000103366, Fbxo6, Camta1, Plekhg5, Icmt, Wrap73,
Pex10, Tmem240, 1500002C15Rik, Aurkaip1, B3galt6, Sdf4, Gm29254, Phtf2, Tmem60, Ptpn12, Psmc2, Dnajc2, Fastk, Cad, Ywhah, Maea, Mxd4, Zfyve28, Cfap99, Tada2b, Cfap184, Qdpr, ENSMUSG00000097640, ENSMUSG00000106205, Pds5a,
Rbm47, Sdad1, Scarb2, Lin54, Sppl3, Pxn, Suds3, ENSMUSG00000086047, Erp29, Acad10, Brap, Mlxip, Gm15747, Clip1, Tmed2, Tpst1, ENSMUSG00000107216, Mir7228, Rasa4, Mir8116, Epo, Lrch4, Zfp68, Gm42815, Pdgfa,
Sun1, Mir339, Mad1l1, Tecpr1, Gm43267, Trrap, Rnf6, Mtif3, Pan3, Gm43150, Hsph1, Umad1, Agbl3, Trim24, Dennd11, Casp2, Tpk1, Igf2bp3, Fam221a, Osbpl3, Spmip4, Skap2, Gm44077, Igkv14-126, Igkv2-112,
Igkv12-46, Rpia, Chmp3, ENSMUSG00000107406, 0610030E20Rik, Dok1, Mogs, Mob1a, Cyp26b1, Snrnp27, Abtb1, Gm44207, Zxdc, Atg7, Rpl32, Snora7a, ENSMUSG00000092625, Pex26, Gm15856, Zfp384, 4930417O13Rik, C2cd5, Etnk1, Tm7sf3, Tsen34,
Ppp1r12c, Zfp628, Bicra, Hif3a, Sympk, Foxa3, Gm44698, Phldb3, Lipe, 4732471J01Rik, Egln2, Ltbp4, 2310022A10Rik, Zfp382, Gramd1a, Pdcd2l, Gm30684, Ccne1, Plekhf1, Gm33989, 2610021A01Rik, Scaf1, Pih1d1, Aldh16a1, Lmtk3,
Gtf2h1, Hps5, Ldha, Gm45041, Tubgcp5, AU020206, Pex11a, Wdr93, Rccd1, Man2a2, Furin, Btbd1, ENSMUSG00000109383, Tlnrd1, Gm44704, Tmem135, Gm44995, Fzd4, Eed, E230029C05Rik, Tmem126a, Gm44907, Gab2, Aamdc, ENSMUSG00000110195,
Inppl1, Pgap2, Apbb1, Copb1, Pik3c2a, ENSMUSG00000108461, Knop1, Iqck, Slc68a2, Cdr2, Ndufab1, Kdm8, Mapk3, Tmem219, Cd2bp2, Tbc1d10b, Orai3, Fus, Sec23ip, Gm44672, Pstk, Gm10584, Irf7, Taldo1, Tspan4,
ENSMUSG00000109958, Krtap5-1, Nap1l4, LTO1, Bc1, Naxd, Cars2, Mcf2l, Tfdp1, Coprs, Agpat5, Thsd1, Vdac3, Polb, Cldn23, Gm35520, Lonrf1, Pcm1, Csgalnact1, Zfp963, ENSMUSG00000110052, Ell, Kcnn1, Abhd8, Nwd1,
Tom1, Gm45822, Prmt9, Tmem184c, Adgrl1, Rnaseh2a, ENSMUSG00000118643, Tnpo2, Dnaja2, Neto2, Mir8109, ENSMUSG00000110661, Nol3, Hsd11b2, Dus2, Ddx28, Vps4a, Gm16208, Cog8, Nip7, Nfat5, Cog4, Glg1, Wdr59, Znrf1,
Maf, Cmc2, Cenpn, Gm10612, Ankrd11, Def8, Ccsap, Pgbd5, Egln1, Maml2, Fam76b, Kdm4d, Bkgd, Pde4a, Acp5, Septin7, Gm47230, Mpzl2, Pts, Gm47077, Gm32742, Acat1, Scamp5, Cox5a, ENSMUSG00000111180,
Coro2b, Rab11a, Zfp609, Sltm, Myo5a, Gclc, Slc17a5, Cdc50a, 4930429F24Rik, Myo6, Phip, Syncrip, Morf4l1, Dipk2a, Spsb4, Armc8, Gm29600, Dusp7, Parp3, Rrp9, Dcaf1, Mapkapk3, ENSMUSG00000102300, Sema3f, Mon1a,
Rhoa, Tcta, Usp4, Mir6236, Pdcd6ip, Ubp1, Gm31410, Gorasp1, Ttc21a, Pomgnt2, ENSMUSG00000111873, Ano10, Gripap1, Slc35a2, Ddx3x, Septin6, Mtmr1, F8a, ENSMUSG00000098825, ENSMUSG00000099287, Rps6ka3, Arhgap6, Mid1, Mrpl15, Vcpip1,
Gm39590, Snhg6, Eya1, Rdh10, Ly96, Smap1, Cnnm4, Gm33533, Tmem131, Sf3b1, Klf7, Bard1, ENSMUSG00000094655, Arpc2, Gm29358, Ctdsp1, 2310015K22Rik, Agfg1, ENSMUSG00000093782, Fbxo36, Dis3l2, Hdac4, Farp2, Zcchc2, Rnu4atac,
ENSMUSG00000107722, Tmem163, Etnk2, Arl8a, Rnpep, ENSMUSG00000097113, Nek7, Gm38238, Rgl1, ENSMUSG00000101905, Klhl20, Uap1, Gm37748, Atf6, Gm37030, Pigm, Or10aa1, Akt3, Drc8, Tfb2m, Cnst, Coq8a, Pycr2, Ephx1, Cnih4,
Cnih3, Degs1, Tlr5, Rps6kc1, Nenf, Ppp2r5a, ENSMUSG00000100872, Lrp11, B230208H11Rik, Gm20655, Arfgef3, Gm32926, Gm48189, Mir7663, L3mbtl3, Fyn, Bend3, Lims1, Gm23223, Septin10, Sowahc, Slc29a3, Ppa1, Sar1a, ENSMUSG00000112581,
Ddx50, Sirt1, Ctnna3, Arid5b, Rhobtb1, Specc1l, Gm46234, Gstt2, Lss, Aire, ENSMUSG00000112433, Syde1, ENSMUSG00000112021, Rnf126, E130317F20Rik, Kiss1r, R3hdm4, Atp5f1d, Rexo1, Mknk2, Mob3a, Izumo4, Sf3a2, Plekhj1, Apba3,
Mrpl54, Ncln, AU041133, Gas2l3, Usp44, Socs2, Rap1b, Dyrk2, Irak3, Mirlet7i, ENSMUSG00000112237, Mbd6, ENSMUSG00000092593, Suox, Bloc1s1, Tespa1, Tcn2, Mtmr3, Pno1, Dnaaf10, Spred2, Tmem17, Sanbr, Efcab9, Fbxw11,
Gm12148, ENSMUSG00000092894, Zfp692, Guk1, Mprip, Nt5m, Usp22, Aldh3a2, Pigl, Zkscan6, ENSMUSG00000087058, Myh10, Vamp2, Kcnab3, Fxr2, Nlgn2, 2810408A11Rik, Nlrp1b, Haspin, Ywhae, Abhd15, Fam222b, Traf4, Ccnq, Utp6,
Rnf135, Psmd11, Myo1d, Aatf, Myo19, Pigw, ENSMUSG00000098943, ENSMUSG00000105025, Msi2, C030037D09Rik, Utp18, Nme2, Lrrc59, Spop, Nxph3, Pnpo, Stard3, 1700003D09Rik, Msl1, Ccr7, Krtap1-3, Dnajc7, Nkiras2, Kat2a, Gpatch8,
Limd2, Ddx42, Ccdc47, Ddx5, Cpsf4l, Mrpl58, Evpl, Srp68, Usp36, Endov, Mrpl12, Sirt7, Mir6936, Cybc1, Dtnb, Ldah, ENSMUSG00000112694, Rhob, Rdh14, Smc6, Gen1, Lpin1, Asap2, Cpsf3, ENSMUSG00000062352,
Ywhaq, Cbll1, Gm29541, Dnajb9, Mir5627, Strn3, Ralgapa1, ENSMUSG00000046747, ENSMUSG00000092949, Fbxo33, Prpf39, ENSMUSG00000099250, ENSMUSG00000105145, ENSMUSG00000105398, ENSMUSG00000020992, Arid4a, 3110056K07Rik, Akap5, Pigh, Vti1b, Gm30025, Erh, Slc39a9, Dcaf4, Angel1,
Snw1, Ptpn21, Kcnk13, Atxn3, Rin3, Glrx5, ENSMUSG00000113722, ENSMUSG00000113361, Dync1h1, Gm35558, Ankrd9, Cdc42bpb, Gm15996, Klc1, Akt1, Brf1, 9230104M06Rik, Sp4, Edaradd, Rala, ENSMUSG00000113528, H1f5, H2bc3, H2ac5-ps, Sox4,
Uqcrfs1, D930007J09Rik, Tubb2a, Pak1ip1, A730081D07Rik, Jarid2, Fam8a1, Secisbp2, Grk6, Pcbd2, Macroh2a1, ENSMUSG00000098732, Ubqln1, Hnrnpk, Rmi1, Lpcat1, Ccnh, Polk, Ccnb1, Srek1, Ppwd1, Cenpk, Tmem267, 3110070M22Rik, Zbtb35,
Dnajc9, Comtd1, Polr3a, Anxa11, Arf4, ENSMUSG00000090861, Glt8d1, Spcs1, Nisch, Eaf1, Mettl6, ENSMUSG00000115523, Mapk8, Bmpr1a, Tspan14, Gmfb, Mapk1ip1l, ENSMUSG00000114977, Ap5m1, Exoc5, Ift88, Shisa2, Sacs, Trim13, Kif13b,
Rhobtb2, Gm4606, Gm49131, Gm48931, Vwa8, Uchl3, Mir17hg, Dzip1, Mbnl2, Farp1, Stk24, Wdr70, Lmbrd2, Skp2, Sub1, Mtmr12, Pdzd2, Gm49300, Cpq, Rims2, Atad2, Ntaq1, Gm15943, Ndufb9, Tatdn1,
Lratd2, Gm22106, ENSMUSG00000101132, Gm37042, Gsdmd, Gfus, Sharpin, Maf1, Zfp647, Gga1, Nptxr, Mrtfa, 4930483J18Rik, Zc3h7b, Desi1, Tspo, Celsr1, ENSMUSG00000086424, Alg10, Mir7648, Slc2a13, Zcrb1, Pphln1, Prickle1, ENSMUSG00000097643,
Pfkm, Atp5mc2, ENSMUSG00000005983, Ift38, ENSMUSG00000103481, Adcy9, Snai2, Pkp2, Dnm1l, Ppil2, Crkl, Dvl3, Clcn2, Ephb3, A230028O05Rik, Ccdc50, Rnf168, Rubcn, Fyttd1, Osbpl11, Zfp148, 1700007L15Rik, Itgb5, Kalrn, Parp9,
Dtx3l, Kpna1, Cfap44, Ift57, Senp7, Mir155, Cfap298, ENSMUSG00000116607, Son, Gart, Cryzl1, Pigp, Ttc3, Zdhhc14, 3300005D01Rik, Serac1, Gtf2h5, ENSMUSG00000023809, Pde10a, Sod2, Psmb1, Zfp944, Zfp758, Srrm2, Elob,
Tsr3, Gnptg, Pigq, Bnip1, Rpl10a, Gm49889, Fkbp5, Brpf3, Kctd20, ENSMUSG00000117080, Trp53cor1, ENSMUSG00000084600, Ring1, H2-Aa, H2-Eb2, Msh5, D17H6S53E, Gm20522, Prrc2a, Gm17705, Lta, Mir6974, Rcan2, Enpp4, Abcc10,
ENSMUSG00000089208, Taf8, Dazl, Plin3, Ndufa11, Mllt1, Dennd1c, Man2a1, ENSMUSG00000073374, Alk, Lclat1, Memo1, Yipf4, Fez2, Cyp1b1, Sos1, Eml4, Rhoq, Svil, Slc39a6, Elp2, Apc, Cxxc5, Slc35a4, Apbb3,
Ndfip1, Arhgap26, Tcerg1, Snx24, Slc12a2, Synpo, Slc26a2, Napg, Fech, Chmp1b, Gm50169, Smad4, Myo5b, Pias2, Atp5f1a, Mbp, Ndufs8, Rps6kb2, Grk2, Zdhhc24, Mrpl11, Eif1ad, Banf1, Mta2, ENSMUSG00000099757,
Rfx3, Ric1, Gm38345, ENSMUSG00000069554, Pdlim1, Tm9sf3, Gm6951, ENSMUSG00000117848, Npm3, Gm15491, Kcnip2, 4833438C02Rik, Gsto1, Smndc1, ENSMUSG00000117768, Tcf7l2, Fhip2a, Atp5f1c, Kin, Pfkfb3, Il15ra, Arhgap21, Gm13375, Traf2, Ubac1,
Spaca9, Slc27a4, Spout1, Crat, Niban2, Gm13523, Ggta1, Nr6a1, Nr4a2, Gad1, Gpr155, Mtx2, Nfe2l2, E030042O20Rik, Nckap1, Fam171b, Creb3l1, Phf21a, Cd82, Traf6, Cat, Arhgap11a, Dph6, Gm13972, Eif2ak4,
Ccdc9b, Bahd1, Rmdn3, Oip5os1, Ganc, Ubr1, Shc4, Ap4e1, Slc20a1, Gm56350, Cenpb, Mavs, Mkks, Slx4ip, Gm56450, Tasp1, Cfap61, Ralgapa2, Xrn2, Zfp120, Pygb, Nanp, Mir1953, Csnk2a1, Dnmt3b,
ENSMUSG00000079000, Necab3, Ahcy, ENSMUSG00000109877, Ggt7, Acss2, Cep250, Rab5if, Ralgapb, Mafb, Top1, Plcg1, Chd6, Gm45447, Serinc3, 0610039K10Rik, Pkig, Cse1l, Znfx1, Zfas1, Gm25878, ENSMUSG00000098430, Stx16, Prelid3b, Mir124a-3,
ENSMUSG00000098051, Arfgap1, Rgs19, Snx16, Lrrcc1, ENSMUSG00000082766, Gm43672, Ccna2, 6430590A07Rik, Mgst2, Pfn2, Golim4, Gm37256, Gm24150, Ctso, Crabp2, 1700113A16Rik, Msto1, Fdps, ENSMUSG00000105204, ENSMUSG00000105350, Rorc, Sema6c, Mindy1, Cers2,
ENSMUSG00000093424, Mcl1, Prpf3, Gm26594, Gm20628, Man1a2, Hipk1, Dclre1b, Ap4b1, Gm43064, Phtf1, Phtf1os, Ppm1j, Gm43331, Strip1, Gstm1, Atxn7l2, Stxbp3, Tlcd4, Gm4610, Fam241a, Lef1os1, Tmem68, Tgs1, Rps20,
Gm24016, Plag1, Chchd7, Ndufaf6, Pnrc1, Vcp, Tpm2, Tln1, Creb3, Ccin, Rnf38, Tdrd7, Trim14, Gm16731, Erp44, Invs, Dnajc25, ENSMUSG00000092345, Ugcg, Slc31a2, Akna, Tmem268, Acer2, Mllt3, Gm12631,
Dynlt5, Oma1, Lrp8, Lrp8os3, Zyg11b, Efcab14, ENSMUSG00000028698, Mast2, Gpbp1l1, Zfp69, Mycl, Rragc, Gm12905, Fhl3, Meaf6, Gm12932, Stk40, Adprs, Gja4, Trim62, Rnf19b, 1700086P04Rik, Marcksl1, Pum1, ENSMUSG00000084869,
Taf12, Rcc1, Dnajc8, Ppp1r8, Sytl1, Slc9a1, Mir5122, Ldlrap1, Kdm1a, Cdc42, Mul1, Fbxo42, Spen, ENSMUSG00000048406, Ddi2, Eno1, Park7, Espn, Kcnab2, Nphp4, Prkcz, Ssu72, Atad3a, Ube2j2, AW011738,
Plekhn1, Tmem243, Elapor2, Gm15734, ENSMUSG00000088359, Hycc1, ENSMUSG00000104190, Ube3c, Cenpa, ENSMUSG00000101678, Gtf3c2, Wdr1, Cpeb2, Gm42555, Dhx15, 9230114K14Rik, Rell1, Pgm2, Gm26725, Guf1, ENSMUSG00000107291, Ankrd17, Cdkl2, G3bp2, ENSMUSG00000088949
